cGMP biosynthetic process
Danio rerio, Gene Ontology annotations

The chemical reactions and pathways resulting in the formation of cyclic GMP, guanosine 3',5'-phosphate.

Identifier: GO:0006182
Synonyms: cGMP anabolism; cGMP biosynthesis; cGMP formation; cGMP synthesis
Parent terms: is a purine ribonucleotide biosynthetic process; is a cyclic nucleotide biosynthetic process; is a cGMP metabolic process
Aspect: biological process
Evidence codes: IBA biological aspect of ancestor; IEA electronic annotation

Genes annotated directly (3):
- gucy2d (guanylate cyclase 2D, retinal): involved in, IEA; IBA
- npr2 (natriuretic peptide receptor 2): involved in, IBA; IEA
- gucy2g (guanylate cyclase 2g): involved in, IBA; IEA

Genes annotated directly: involved in, IEA (9):
ccdc18, gc2, gucy1a2, gucy1b2, gucy2ca, gucy2cb, gucy2f, npr1a, si:dkey-37g12.1

Genes annotated directly: involved in, IBA (4):
- nppa (natriuretic peptide A)
- nppb (natriuretic peptide B)
- nppc (natriuretic peptide C)
- npr1b (natriuretic peptide receptor 1b)
